Organism: Canis lupus familiaris
Source: Gene Ontology annotations
Aspect: biological process
Evidence codes: IBA biological aspect of ancestor; IEA electronic annotation

Genes annotated directly (1):
- EPO (erythropoietin): involved in, IBA

Genes annotated directly: involved in, IEA (12):
- CRLF1 (cytokine receptor like factor 1)
- CSF2 (colony stimulating factor 2)
- IFNG (interferon gamma)
- IL2 (interleukin 2)
- IL23A (interleukin 23 subunit alpha)
- IL6 (interleukin 6)
- IL6R (interleukin 6 receptor)
- LEP (leptin)
- LEPR (leptin receptor)
- LIF (LIF interleukin 6 family cytokine)
- STAT3 (signal transducer and activator of transcription 3)
- THPO (thrombopoietin)

Further genes annotated to more specific terms (32):
A0A8I3MYC2 A0A8I3N9P3 A0A8I3NEV4 A0A8I3PIW2 CLCF1 CSF2RB CTF1 CTR9 ERBB4 IFNAR1 IFNAR2 IFNL1 IFNL3 IL12B IL13 IL13RA1 IL29L IL2RG IL31RA IL4R IL5 IL5RA JAK1 JAK2 JAK3
SOCS5 STAT1 STAT2 STAT4 STAT5A STAT6 TYK2

GO term: cell surface receptor signaling pathway via STAT
An intracellular signal transduction process in which STAT proteins (Signal Transducers and Activators of Transcription) convey a signal to trigger a change in the activity or state of a cell. The STAT cascade begins with receptor activation followed by activation of STAT proteins by kinases. It proceeds through STA dimerization and subsequent nuclear translocation of STAT proteins, and ends with regulation of target gene expression by STAT proteins.
Identifier: GO:0097696
Synonyms: kinase activated-STAT cascade; kinase-STAT cascade; receptor signaling pathway via STAT; STAT signalling pathway
Parent terms: is a cell surface receptor signaling pathway
Child terms with annotated genes: cell surface receptor signaling pathway via JAK-STAT (37)
